Organism: Homo sapiens
Source: Enrichr library ClinVar 2025
Set type: genes associated with a disease
Resource: https://www.ncbi.nlm.nih.gov/clinvar/

Genes (32):
- ACE (angiotensin I converting enzyme)
- ACTG1 (actin gamma 1)
- ARHGEF7 (Rho guanine nucleotide exchange factor 7)
- BMP7 (bone morphogenetic protein 7)
- CACNA1D (calcium voltage-gated channel subunit alpha1 D)
- CHD1L (chromodomain helicase DNA binding protein 1 like)
- COL4A1 (collagen type IV alpha 1 chain)
- CTU2 (cytosolic thiouridylase subunit 2)
- EMC1 (ER membrane protein complex subunit 1)
- FAT4 (FAT atypical cadherin 4)
- FOXC1 (forkhead box C1)
- FRAS1 (Fraser extracellular matrix complex subunit 1)
- FREM1 (FRAS1 related extracellular matrix 1)
- FREM2 (FRAS1 related extracellular matrix 2)
- HNF1B (HNF1 homeobox B)
- HPSE2 (heparanase 2 (inactive))
- JAG1 (jagged canonical Notch ligand 1)
- KCNT1 (potassium sodium-activated channel subfamily T member 1)
- LIFR (LIF receptor subunit alpha)
- MED12 (mediator complex subunit 12)
- NOTCH2 (notch receptor 2)
- NPHP3 (nephrocystin 3)
- PAX2 (paired box 2)
- PKD1 (polycystin 1, transient receptor potential channel interacting)
- RET (ret proto-oncogene)
- ROBO1 (roundabout guidance receptor 1)
- ROBO2 (roundabout guidance receptor 2)
- SIX2 (SIX homeobox 2)
- TBC1D1 (TBC1 domain family member 1)
- TRAP1 (TNF receptor associated protein 1)
- TRPS1 (transcriptional repressor GATA binding 1)
- ZMYM2 (zinc finger MYM-type containing 2)

Set: CONGENITAL ANOMALY OF KIDNEY AND URINARY TRACT
